Organism: Rattus norvegicus
Source: MSigDB C2, Enrichment Map gene sets
Note: members projected from human orthologs

Genes (14):
Mapk14 Cxcl12 Fos Ccl4 Jun Cxcr4 Ptk2b Prkca Gnaq Plcg1 Mapk8 Prkcb Ccr5 Ccl12

Pathway: BIOCARTA_CCR5_PATHWAY
